Organism: Homo sapiens
Source: Enrichr library ProteomicsDB 2020
Set type: proteins with high abundance in a cell line or tissue by mass spectrometry
Resource: https://www.proteomicsdb.org/

Genes (491):
RASA3, THBS1, STK4, IDUA, PDLIM7, ST3GAL6, UBASH3B, CDKN1B, TPM3, CYTH2, CORO1A, ACAD8, BCL7C, TLN1, TBX3, ITGB8, NAPRT, ILK, EHD1, FGA, GIMAP4, CBX3, LMTK2, GTF2IRD1, VWF,
SOD1, IQGAP2, GRB2, CD40LG, TBXAS1, PRKAR1A, HMGN4, NHERF1, NT5C, LRRFIP2, H1-3, PHYKPL, ELANE, HMGN2, PTPRE, CCDC91, LHPP, INF2, CORO1C, GMFG, TNFSF13, FBXO11, MANF, PECAM1, TMEM109,
FRMD4B, STX11, ACTR3, SERPINA3, CASP6, CCDC127, FGB, ACAP2, NCK1, ACTR2, LMNB2, FCN1, BIN1, VKORC1, VNN2, ADH5, BBC3, MTM1, CALCOCO1, S100A8, PPBP, PHF1, RIN3, RETN, CAP1,
CCDC90B, UROS, STK24, AK1, PCTP, GSN, SLC25A15, CBFA2T2, ABHD16A, RAB37, RGS6, TNRC18, TNRC6C, ZYX, PTPN7, CD226, CD247, AIF1, LIMS1, PRF1, SKAP1, KIAA0513, GZMM, COX7A2, SSB,
MMRN1, RP2, PDIA5, APOBR, RPS6KA5, HK1, ICAM2, MFF, ADCY6, PYCARD, NADK, GP9, FCHSD1, CHUK, CARD16, DPYSL5, IKBKG, HRG, NBEAL2, LRTM3, TBC1D10C, RTN2, MMUT, FERMT3, TIPE1,
ALB, METTL18, WDR44, VCL, CUTC, SELP, HBB, SRGN, RHOA, MYH9, PKHD1L1, CA13, SULT1A3, RPS6KA3, UBE2B, DERA, GNG11, SPARC, CD9, FCHO1, CAPZB, SCAMP4, F5, CAMK1, PHF12,
FAAP100, RARRES2, LMBRD1, CD6, STK38, PPM1A, PCDHB16, SULT1A1, KALRN, HK3, FES, PLXNA4, LBH, TUBA8, SELENOP, BST1, GIMAP1, USP40, FURIN, MYCT1, GALT, ATP2C1, TMEM40, TREML1, ITGB2,
COTL1, CYTH1, GP1BA, ARHGAP45, CMAS, ATP5IF1, CTSG, POLI, ALOX5AP, UTP23, SLC9A9, CES1, CENPE, CSPP1, H2AX, SS18L1, ITGA2B, POU2F1, ARHGAP6, CST3, VAMP2, RHOH, MSN, EHD3, CTSW,
ITGB3, CD36, STARD13, IL16, SNX27, PRKCB, PROS1, MAPK14, LCN2, CMTM5, POTEJ, FAM169A, TXNRD2, SPTB, RAB27B, HAUS3, NAA16, GLOD4, C3, LZIC, UNC13D, GZMA, PIP5K1C, H1-10, NDEL1,
TMCC2, RPL34, SIK2, HCLS1, VAV3, LNPK, BIN2, CD47, EML3, DBR1, COX6B1, NDUFS5, LARP6, NCKIPSD, MAPRE2, TRERF1, PSMD9, ARHGAP4, RNF170, REST, RGS10, MECP2, ATP8A1, PITPNC1, TPM4,
LCP2, GLUD1, TYMP, CTCF, STON2, CYLD, MANSC1, NRGN, TGFB1I1, ARHGDIB, PLXNA2, TPCN1, RAB8A, EPC1, BCAP31, EVL, TNS1, ARL8A, SENP6, LHFPL2, MYO1F, SEPTIN6, KGD4, EEFSEC, DCTN6,
S100A12, PRKAR2B, NDUFB1, RAP1B, FTL, ATL3, STEAP3, CA1, ITPKB, ATG9A, MAPKAPK3, PARVB, ASAP2, SEPTIN2, SERPINB10, MTMR9, TUBB1, PLEK, DBNL, H3-3B, TMLHE, WDR1, ADAT1, RPS6KA4, PADI2,
YWHAG, PDGFC, ARPC1B, MYL9, MOB2, ORM1, PPP1R3E, PTPN18, OSBPL2, PNKD, DOK2, PDGFA, LATS1, CETN2, GYPC, GLIPR2, CASZ1, TTC21B, PPP2CA, PDLIM2, MNDA, EVI5, PSMB10, ARL6IP5, RHEB,
COXFA4, TIPE2, CCDC22, SREBF2, PDGFD, MPO, FGG, IRAG1, CD3E, SNCA, HABP2, GALM, TPM1, CMIP, HP, ARHGAP39, BARD1, TLR2, SLC4A1, IST1, ANK1, LRRC57, ALOX12, BCOR, GLTP,
GPAT3, GRAP2, PRKCQ, SRC, GRK6, HBD, GZMH, SELL, MDP1, RAP2B, APOH, RPP30, EXOC3L2, GNLY, TMOD3, TGFB1, C15orf40, SEPTIN7, VEZF1, ZBTB2, OXSM, JAM3, DMTN, AHDC1, WDSUB1,
GP1BB, BNIP1, TNFAIP8, YOD1, BLOC1S2, RGL2, NAPA, THTPA, PGM2, FGR, BPI, SNAP23, TLN2, PTPN6, YWHAH, SAMHD1, DCTN4, DUSP3, SNX14, RENBP, DGKA, SS18, STX6, CD7, TOR1A,
MTMR12, TPM2, STOM, MYLK, CDA, FCER1G, LYZ, TIMP1, FGD3, CLU, CALD1, UBA7, CLDN5, DYNLL2, RSU1, RHOF, STXBP2, SIKE1, TF, LASP1, TWSG1, CPPED1, CCL5, PITPNM2, TMEM87B,
TAGLN3, CD14, ARAP1, CHP1, ENGASE, C19orf53, OPA1, GNA13, RCSD1, PF4, PTPRC, TSC22D4, PYHIN1, PIP4K2A, CR1, FHL1, XYLT2, VASP, CDC42BPB, DEF6, RASGRP2, EIF4E3, ARL8B, KDM6A, F13A1,
CNPY3, LY6G6F, TYROBP, LYST, MASP2, DOK3, S100A9, ASAP1, TSSC4, RNF14, NDUFB10, MAN2A2, MFSD1, SYK, PTPRJ, SUN2, DCTN3, SKAP2, SYTL4, DAP, LTF, LTBP1, SGTB, NEXN, PHF21A,
TOR4A, TANK, RHOC, SELENOO, PTTG1IP, ARHGEF6, OGFOD2, MPP1, ARRB1, INPP1, DOCK11, PPP1R14A, GIMAP7, AHCYL2, CAMP, LYPLA2

Set: Hematopoietic PBMC BTO:0001008 81719202114 replicate03-1
